Organism: Homo sapiens
Source: MSigDB 2026.2.Hs, GO biological process

Members (219):
ACOD1, ACTN4, ADAM10, ADAM17, ADAM9, ADAMTS12, ADAMTS13, ADAMTS7, ADIPOQ, AFF3, AIM2, AKAP12, ANKRD1, ANXA4, APOA1, ARHGEF2, ASAH1, ASS1, BAG4, BIRC2, BIRC3, BIRC7, BIRC8, BRCA1, CACTIN,
CALCA, CAMP, CARD14, CARD16, CARD8, CASP1, CASP3, CASP4, CASP8, CCDC3, CCL2, CCL3, CCL5, CD58, CD70, CDK5R1, CFL1, CHI3L1, CHUK, CIB1, CLDN1, COL1A1, COMMD7, CPNE1, CRHBP,
CRIPTO, CXCL16, CXCL8, CYBA, CYLD, DAB2IP, DCSTAMP, DICER1, EDA2R, EDN1, EIF5A, ERBIN, F2RL1, FAS, FCAR, FOS, FOXO3, FOXP1, GAS6, GATA3, GBA1, GBP1, GBP2, GBP3, GCH1,
GPER1, GPS2, GSDME, GSTP1, H2BC11, HAS2, HES1, HIPK1, HMHB1, HSPA1A, HSPA1B, HYAL1, HYAL2, HYAL3, IGBP1, IKBKB, IL18BP, ILK, INPP5K, JAK2, KAT2A, KLF2, LAPTM5, LCN2, LIMS1,
MAP2K7, MAP3K7, MAP4K3, MAPKAPK2, MIB2, MIR1246, MIR125B1, MIR130A, MIR142, MIR152, MIR181B1, MIR20B, MIR21, MIR24-1, MIR27B, MIR30C2, MIR31, MIR34A, MIR766, MMP8, NAIP, NFE2L2, NFKB1, NFKBIA, NKX3-1,
NLRP2B, NMNAT3, NOL3, NPNT, NR1D1, NR1H4, NR2C2, NRDC, NSMAF, NUB1, OCSTAMP, OTULIN, PCK2, PELI3, PID1, PLVAP, POSTN, PPP2CB, PRKN, PRPF8, PTK2B, PTPN2, PYCARD, PYDC1, PYDC2,
RELA, RFFL, RIPK1, RRAGA, SELE, SFRP1, SHARPIN, SIRT1, SLC22A5, SMPD1, SMPD4, SNRNP70, SPATA2, SPHK1, SPPL2A, SPPL2B, ST18, STAT1, SYK, TANK, TAX1BP1, THBS1, TIFA, TMC8, TMSB4X,
TNF, TNFAIP3, TNFRSF11A, TNFRSF13C, TNFRSF14, TNFRSF17, TNFRSF18, TNFRSF19, TNFRSF1A, TNFRSF1B, TNFRSF21, TNFRSF25, TNFRSF4, TNFSF11, TNFSF13B, TNFSF18, TP53, TRADD, TRAF1, TRAF2, TRAF3, TRAF3IP2, TRAF5, TRAF6, TRAIP,
TRIM27, TRIM32, TUBA1A, TXNDC17, UBD, UBE2K, ULK1, USP7, VCAM1, XIAP, YBX3, YTHDC2, ZC3H12A, ZFAND6, ZFP36, ZFP36L1, ZFP36L2, ZNF268, ZNF675

Gene set: GOBP_RESPONSE_TO_TUMOR_NECROSIS_FACTOR
response to tumor necrosis factor
Exact source: GO:0034612
